trichinosis
Homo sapiens, Harmonizome dataset DISEASES Text-mining Gene-Disease Association Evidence Scores

A parasitic helminthiasis infectious disease that involves parasitic infection of animals and humans by Trichinella spiralis, Trichinella nativa or Trichinella britovi . Intestinal invasion causes diarrhea, abdominal pain and vomiting. Larval migration into muscle tissues can cause periorbital and facial edema, conjunctivitis, fever, myalgias, splinter hemorrhages, rashes, and blood eosinophilia. Myocarditis, central nervous system involvement, and pneumonitis can also occur. (Human Disease Ontology, DOID_9784)

Set type: disease
Association: gene-disease associations from automated text-mining of biomedical literature
Measurement: association by text-mining

Genes (55):
PIK3C2A, POMC, NUMBL, SLC17A8, ARSI, STAT6, SKI, TRAF2, TACSTD2, CD79A, F2RL1, GDA, PLCH2, RNF112, TSLP, ACOT13, TRADD, TAC1, CRLF2, ICAM2, FOXP3, IL9, CD4, OCLN, TNFSF4,
NDP, HSPA9, TFF3, SLC6A7, TCHH, IL5, AMD1, BCHE, TNF, MPO, HAND1, IL1B, CALB1, TES, HSP90AA1, RNASE2, HSPA4, ADAM10, F10, NOS2, DECR1, CLDN1, VIM, IL1A, CLDN7,
SERPINB1, HPGDS, IL4, LCT, SAG
